obsolete regulation of proton-transporting ATPase activity, rotational mechanism
Danio rerio, ZFIN single-gene phenotypes, by affected structure or process

OBSOLETE. Any process that modulates the rate of ATP hydrolysis by an ATPase. Enables the transfer of a solute or solutes from one side of a membrane to the other according to the reaction: ATP + H2O + H+(in) = ADP + phosphate + H+(out), by a rotational mechanism.

Identifier: GO:0010849
Synonyms: regulation of hydrogen ion transporting ATPase activity, rotational mechanism
Aspect: biological process

Genes whose perturbation gives this phenotype (1):
- dmxl2 (Dmx like 2): (decreased process quality) dmxl2<t21192/t21192> ZDB-PUB-120813-5; (decreased process quality) dmxl2<t26173/t26173> ZDB-PUB-120813-5
